# lacrimal duct obstruction

Organism: Danio rerio
Source: Alliance of Genome Resources disease annotations
Evidence codes: IEA electronic annotation

Interference with the secretion of tears by the lacrimal glands. Obstruction of the LACRIMAL SAC or NASOLACRIMAL DUCT causing acute or chronic inflammation of the lacrimal sac (DACRYOCYSTITIS). It is caused also in infants by failure of the nasolacrimal duct to open into the inferior meatus and occurs about the third week of life. In adults occlusion may occur spontaneously or after injury or nasal disease. (Newell, Ophthalmology: Principles and Concepts, 7th ed, p250)

Associated genes (1):
- igsf3 (immunoglobulin superfamily, member 3): implicated via orthology, IEA based on IGSF3 (Hsa)

Further genes annotated to more specific terms (1):
- tp63 (tumor protein p63)

Identifier: DOID:13929
Synonyms: blocked lacrimal canaliculus; IGSF3-RELATED CONDITION; lacrimal duct defect; Lacrimal Duct Obstructions; LCDD; NASOLACRIMAL DUCT OBSTRUCTION
Parent terms: is a lacrimal apparatus disease
Child terms with annotated genes: ADULT syndrome (1)
